response to flavonoid
Homo sapiens, Gene Ontology annotations

Any process that results in a change in state or activity of a cell or an organism (in terms of movement, secretion, enzyme production, gene expression, etc.) as a result of a flavonoid stimulus.

Identifier: GO:1905395
Parent terms: is a response to oxygen-containing compound
Child terms with annotated genes: response to quercetin (1); cellular response to flavonoid (1)
Aspect: biological process
Evidence codes: IEA electronic annotation

Genes annotated directly (1):
- FIS1 (fission, mitochondrial 1): involved in, IEA

Further genes annotated to more specific terms (2):
- IP6K2 (inositol hexakisphosphate kinase 2)
- TNF (tumor necrosis factor)
